microRNA set: SMG6
Species: Homo sapiens
Database: miEAA, miRTarBase mature

microRNAs (4):
hsa-miR-185-5p, hsa-miR-331-3p, hsa-miR-93-5p, hsa-miR-26b-5p
